Organism: Homo sapiens
Source: Harmonizome dataset GeneSigDB Published Gene Signatures
Set type: PubMedID
Association: gene-PubMedID associations by PubMedID of publication reporting gene signature
Measurement: association by data aggregation

Genes (12):
ECT2, PIK3CA, MAP3K13, GMPS, NCBP2, SHOX2, MCCC1, MBNL1, ABCC5, DVL3, PPP1R2, EIF4G1

Gene list: 16467079-Table3b
Study: PMID:16467079
Link: http://genesigdb.org/genesigdb/signaturedetail.jsp?signatureId=16467079-Table3b
